# ZSCAN30 (zinc finger and SCAN domain containing 30)

Organism: Homo sapiens
Source: ChEA3 tissue library, ovary
Content: genes co-expressed with the factor in samples of this tissue

Co-expressed genes (300):
CLN5, PCDHA4, ASB3, BLOC1S6, MIPOL1, RPAP2, STK33, MORC4, FAM228B, ZC3H11D, FAM241A, TMEM45A, TBC1D8B, NEGR1, NOPCHAP1, FSIP2, WDPCP, MAB21L3, ADAMTSL3, KIAA1328, CCDC125, SAG, ODF2L, ASTN2, CCDC122,
OPHN1, L2HGDH, SOD2, FRK, TOGARAM2, ZNF397, NEDD4, KPNA5, ZNF585B, SERTAD4BP, ZKSCAN3, NECTIN4-AS1, ATP9B, DPPA4, TCAF2, REXO1L1P, HLA-DQA1, ZNF26, SKINT1L, ARMC10, NUPR1, IGHVII-30-43, XRCC2, ZNF66, AL596220.1,
AL691477.1, TMEM212, CYB5R4, DDHD1, GNRHR2, MYLK3, YIPF4, AC007347.1, ADAM32, CFAP92, CYSLTR1, RP11-566K19.12, CTB-159G17.3, INTU, KLRD1, ABCC9, HNRNPA1P54, AGO3, RP11-814E24.1, C12orf76, MTRFR, AC092933.4, ZBTB8A, ACTR3BP2, MTND5P17,
ABRAXAS1, TMCC1P1, CCDC144A, SLC35E3, AC005086.1, TMEM192, CYB5R5, SLC38A6, PCSK5, RP11-124L9.2, FAM221A, AC073657.1, ADAMTS4, CHP2, CCT6B, CFAP69, SCAI, CCDC169, AC131263.1, CDKL5, SSTR2, RP11-484L7.2, SPTLC3, AC004824.1, AC004824.2,
TRAPPC3L, SFT2D2, MTND2P7, AC090154.1, MTCO1P49, ZNF506, PDE12, MTCYBP15, APOL4, ZC3H8, MTND5P18, HELB, METTL2B, ZNF519, ATXN3, AC144838.2, AL354828.2, GABPB2, HHLA1, RP11-153M7.3, B4GALNT2, LDHAL6CP, ZNF268, MTND2P20, MTND2P33,
AC093826.1, RPS6KA5, SMAD2, AC008565.1, RASEF, AC008072.1, EPB41L4A, AC009060.1, GABRP, CT476828.21, CT476828.5, CACNA1A, AC007326.1, LSAMP, ZNF708, LRRC57, RP11-536C10.3, MTCO1P47, ATP10B, USP49, GTPBP10, ZDHHC15, ZNF382, SLC4A1APP2, CFAP53P1,
AC018717.2, ZNF445, PPP1R26P3, ZPR1, TRIM72, ZNF37BP, MTND2P22, IFT81, ZNF562, SULT1B1, NEFMP1, RP11-59E19.3, GPALPP1, AL132640.1, SPINK9, MTCO3P39, ZNF471, CTA-369K23.1, ZNF100, NDUFV3, POU5F2, AL645728.1, MROH7, GATAD1, MTND2P4,
PARP15, CACNA1D, MPV17L, SHISA9, MROH4P, CCNT2P1, MTND6P14, IGHVII-20-3, ALG11, C4orf36, FTO, PPIP5K2, AP4S1, ZBTB25, SRD5A1, PABPC1P12, PIPSL, RP11-234B24.5, DNAJC10, IGFL4, RP11-44M6.3, BORCS8, USP33, HOOK3, PEAK1,
OLA1P3, STAG2, MTND6P2, RP11-68D16.2, ZNF37A, KCNE4, FMO10P, RP11-511I11.2, ZNF430, RP11-740C1.2, TACC2, MPTX1, ZNF844, NNT, LRMDA, RP11-362I1.2, MDM4, MTND6P15, HLA-V, CT476828.20, TIGD1, PEX26, MTND5P23, POU2AF1, THUMPD1,
ORC4, SENP7, GK5, BTBD7P1, SLC37A3, TRMT9B, HHLA2, CYP11B1, RP11-74M13.4, GPR137C, VSTM4, ACADSB, MTATP6P14, ZNF252P, ZNF280D, RP11-417J1.3, MTND5P24, ZNF493, AKR1B15, MTND6P20, CYP3A5, RP11-111M22.2, TCEANC2, ZNF426, RP11-335L23.2,
NPM1P40, BTBD19, PGM5P2, RP5-1049N15.2, ZNF527, HLA-L, DUSP19, PABIR3, CTD-2008O4.1, ZNF829, OR5AP1P, RP11-25D10.2, KANSL1L, SLC16A10, RP11-1217F2.18, DUX4L19, RP11-536P16.3, TCTN1, RILPL2, SCD5, MTND2P19, RP11-790J24.2, AC073072.1, CELF4, CPT2,
GDPGP1, MTND5P29, RNF115, TARM1, MTCYBP12, HINFP, SPATA31E2P, RP11-226E21.4, SLC35A3, REG1CP, NAPB, UBTFL8, NOL9, RP1-223H12.5, RICTOR, CFAP251, GLYCAM1, MTND5P30, MTND2P18, MTND6P25, RP11-473P24.2, ZNF623, EIF2AP4, PPP1R26P2, UBXN2A
